Organism: Mus musculus
Source: Enrichr library miRTarBase 2017
Set type: experimentally supported targets of a microRNA
Resource: http://mirtarbase.mbc.nctu.edu.tw/

Genes (20):
Antxr2, C15ORF62, Dqx1, E2f3, Foxk1, Hif1an, Il1rn, Jmy, Lars2, Madd, Mgat4a, Mtf1, Siah2, Snrnp40, Stat1, Tnf, Trim71, Tspan12, Uvrag, Wdr25

Gene list: mmu-miR-351-5p
